Organism: Saccharomyces cerevisiae S288C
Source: Saccharomyces Genome Database phenotype annotations

Genes whose perturbation gives this phenotype (1):
- FEN2 (Fen2p): null, classical genetics, reduced growth relative to wt cells treated with paraquat, indicating enhanced cellular stress under PMID:41260035

Phenotype: vegetative growth: decreased (paraquat)
Parent terms: is a vegetative growth: decreased
